iModulon: FrlR – Amino Sugars iModulon
Species: Bacillus subtilis 168
Database: iModulonDB, dataset nicolas
Regulator: FrlR
Function: Amino sugar uptake and metabolism
Category: Carbon
Overlap with the known regulon: precision 100%, recall 100%
Method: independent component analysis of an RNA expression compendium
Expression variance explained: 0.45%

Member genes:
- yurJ (BSU_32550): aminosugar [SW|ABC transporter] (ATP-binding protein) [Inorganic ion transport and metabolism]
- S1254 (new_3346117_3347050_c): intergenic region
- frlD (BSU_32570): fructosamine kinase [Carbohydrate transport and metabolism]
- frlM (BSU_32580): aminosugar [SW|ABC transporter] (permease) [Inorganic ion transport and metabolism]
- frlN (BSU_32590): aminosugar [SW|ABC transporter] (permease) [Carbohydrate transport and metabolism]
- frlO (BSU_32600): aminosugar [SW|ABC transporter] (binding protein) [Carbohydrate transport and metabolism]
- frlB (BSU_32610): fructoselysine-6-P-glycosidase [Cell wall/membrane/envelope biogenesis]
